Organism: Homo sapiens
Source: Harmonizome dataset ENCODE Histone Modification Site Profiles
Set type: histone modification site profile
Association: gene-histone modification site profile associations by modification of histone near gene in cell line
Measurement: histone DNA-binding by ChIP-seq

Genes (1999):
A4GALT, AAK1, AAMDC, AAMP, AANAT, ABAT, ABCA2, ABCA7, ABCB6, ABCC13, ABHD11, ABHD12B, ABHD17A, ABHD17C, ACAD10, ACADVL, ACLY, ACO1, ACTG1, ACVR1, ADAM10, ADAMTS10, ADAMTS7, ADARB1, ADCK5,
ADCY1, ADCY6, ADD1, ADGRB2, ADGRF1, ADGRV1, ADHFE1, ADIG, ADM, ADO, ADPGK, ADRB2, ADSL, ADSS2, AEBP2, AFAP1-AS1, AGBL5, AHCYL2, AHRR, AHSA1, AIF1L, AK2, AKAP12, AKIRIN1, ALG11,
ALG2, ALG3, ALKBH1, ALOXE3, ALPK3, ALX1, AMDHD2, AMER2, AMIGO3, AMOTL2, ANGPTL4, ANGPTL7, ANK1, ANKHD1, ANKHD1-EIF4EBP3, ANKLE2, ANKRD19P, ANKRD30BL, ANKRD34C, ANKRD50, ANKRD63, ANPEP, AOC2, AOC3, AP2M1,
AP3S1, APOE, APPL1, APRT, ARCN1, ARF6, ARHGAP1, ARHGAP17, ARHGAP45, ARHGAP5, ARHGAP5-AS1, ARHGEF10, ARID3B, ARL4D, ARL6IP1, ARL8A, ARMC5, ARMC6, ARMCX2, ARPC5, ARPP19, ASIC1, ASXL1, ASXL2, ATAD2B,
ATF1, ATG101, ATG12, ATG16L2, ATG2B, ATOSB, ATP13A1, ATP13A2, ATP2A1, ATP2C2, ATP5F1B, ATP5F1C, ATP5F1E, ATP5PF, ATP6V0A1, ATP6V0A2, ATP6V0C, ATP6V1B1, ATP6V1G1, ATP7B, ATP8B3, ATRN, ATRX, ATXN7L2, B3GALT4,
B3GLCT, B3GNT4, B9D1, BACH1, BAHD1, BAIAP2L2, BAIAP3, BANF1, BARHL1, BATF3, BAZ1B, BCL7B, BCL9L, BCR, BDKRB2, BDNF, BDP1, BEAN1, BET1L, BFAR, BHLHE23, BICD2, BICDL1, BLOC1S1, BLOC1S1-RDH5,
BNIP2, BOP1, BRAP, BRI3BP, BRICD5, BRINP1, BRK1, BRWD1, BSX, BTG1, BUD31, BZW1, C12orf57, C12orf60, C14orf180, C17orf58, C18orf32, C1orf52, C1QBP, C1QL4, C1QTNF1, C1QTNF12, C20orf141, C20orf203, C20orf204,
C2CD4D, C3orf36, C6orf62, C9orf163, C9orf78, CABLES2, CABP7, CACFD1, CACTIN, CALR, CAMKK1, CANX, CAPN5, CAPNS1, CAPSL, CASKIN1, CATSPER2P1, CATSPERD, CATSPERZ, CBLN3, CBX4, CCAR2, CCDC107, CCDC127, CCDC159,
CCDC51, CCDC62, CCDC63, CCDC71, CCDC77, CCDC89, CCDC92, CCDC97, CCL17, CCL19, CCL27, CCN1, CCR2, CCT3, CD151, CD24, CD320, CD58, CD81, CD99L2, CDC14B, CDC16, CDC20B, CDC27, CDC34,
CDC42EP1, CDC42EP2, CDC45, CDC7, CDC73, CDCA4, CDH17, CDH24, CDK8, CDKN1B, CDKN1C, CDKN2AIP, CDS1, CEACAM1, CEACAM6, CEACAM8, CELF3, CELF6, CELSR3, CEMIP, CEP104, CEP43, CEP57, CEP57L1, CERS1,
CERS2, CFAP20, CFAP251, CFAP276, CFAP418, CFAP73, CFAP90, CFP, CHCHD4, CHD5, CHD8, CHERP, CHN2, CHORDC1, CHPF, CHPF2, CHST1, CHST12, CHST13, CHTF18, CIAO1, CIC, CILP, CIMAP2, CISH,
CITED2, CIZ1, CKAP4, CLASRP, CLDND1, CLEC4F, CLIC6, CLK1, CLK4, CLSTN3, CLTA, CLTCL1, CLU, CLUH, CMKLR2, CMTM2, CMTM4, CMTM8, CNIH1, CNIH2, CNIH4, CNMD, CNOT12, CNOT3, CNOT9,
CNPY1, CNPY3, CNTROB, COA5, COCH, COL15A1, COLQ, COPE, COPRS, COPS2, COPS5, COQ10B, COQ4, COQ8B, COX4I1, COX6A1, CPB2, CPLX2, CPNE2, CPNE9, CPSF4, CPSF7, CPT1A, CPT1B, CPTP,
CPZ, CRACR2B, CRAT, CRBN, CREB1, CREBZF, CRIP3, CRISPLD2, CRK, CRLS1, CRTC2, CRY1, CRYBA2, CRYBA4, CRYBB2, CRYBB2P1, CRYBB3, CS, CSKMT, CSPG5, CSPP1, CSRNP1, CSRNP2, CST3, CSTB,
CTCF, CTDSPL, CTNNA1, CTNNAL1, CTRC, CTRL, CTTNBP2NL, CTXN1, CXCL17, CYB5R4, CYC1, CYCSP52, CYFIP2, CYP1A1, CYTH2, DAP3, DAPK3, DCAF10, DCAF12, DCAF13, DCAF15, DCAF8, DCHS2, DCUN1D1, DCUN1D2,
DDAH2, DDB2, DDIT3, DDIT4, DDX11L2, DDX21, DDX49, DDX5, DEAF1, DECR1, DEGS2, DENND1A, DENND3, DERL2, DESI1, DFFB, DGKI, DGKQ, DHFR, DHRS3, DIP2A, DIP2C-AS1, DIPK1B, DIPK2A, DIS3,
DIS3L, DKFZP434J0226, DLG4, DLG5, DLK2, DLL3, DLST, DMWD, DNAAF19, DNAJA1, DNAJB1, DNAJC5, DNAJC6, DNASE1, DNASE1L2, DNASE1L3, DNM1, DNM2, DOC2B, DOCK3, DOK2, DPYSL4, DPYSL5, DRC3, DSE,
DST, DTL, DUOX1, DUOX2, DUOXA1, DUOXA2, DUS3L, DYNC1LI2, DYNLL1, DYNLT2, DYRK1B, DYSF, ECE2, ECEL1P2, ECI1, EEF1A1, EEF1D, EEF1G, EFL1, EFNA1, EFR3B, EFTUD2, EGFLAM, EGR2, EHBP1L1,
EHD4, EID1, EID3, EIF1AD, EIF1AX, EIF1AY, EIF2B5, EIF2S2, EIF3A, EIF3B, EIF3M, EIF4A3, EIF4EBP3, EIF4G3, EIF5, ELAPOR1, ELAVL1, ELF3, ELFN2, ELMO3, ELOA, ELOVL2, ELOVL7, EMC6, EMC8,
EMG1, EMP2, ENSA, ENTR1, ENTREP2, ENY2, EOMES, EPAS1, EPCIP-AS1, EPHA4, EPHA5, EPS15L1, ERMARD, ERP44, ESAM, ESM1, ESPN, ESYT2, ETV3, EXD3, EXOC6B, EXOC8, EXOG, EXOSC6, EZH2,
FAAP100, FAHD1, FAM133B, FAM13B, FAM184A, FAM184B, FAM194C, FAM24A, FAM43A, FAM76B, FAM81A, FAM89B, FARP1, FASN, FAT1, FBL, FBRS, FBXL3, FBXL6, FBXO3, FBXO42, FBXO7, FERMT2, FETUB, FGF17,
FGF18, FGF3, FGF8, FIBCD1, FIGLA, FIP1L1, FKBP3, FLCN, FLJ16779, FLOT2, FLVCR2, FMO2, FN3KRP, FNBP1, FNIP1, FOS, FOXB1, FOXD2, FOXF1, FRMD3, FSTL3, FTH1, FTL, FTSJ3, FXYD3,
FYTTD1, FZD3, GAA, GAB3, GABARAPL2, GABBR2, GABPA, GABPB1, GABPB1-IT1, GABRR2, GAD1, GADD45B, GAK, GALK2, GALNS, GALNT12, GALNT14, GARIN1A, GARIN2, GAS2L1, GATA2, GATC, GATD3, GCAT, GCN1,
GDF1, GDF7, GFER, GFOD2, GFRA3, GGT1, GIT2, GJB2, GLG1, GLIS2, GLRX, GLYR1, GNAT1, GOLGA7, GOLGA7B, GON7, GOT2, GPAT3, GPN2, GPR20, GPR21, GPR22, GPR37L1, GPX1, GPX4,
GRAP2, GRB10, GRIK1, GRIN1, GRK1, GRK2, GRK4, GRM1, GRM8, GRPEL1, GRSF1, GSTP1, GSTZ1, GSX2, GTF2B, GTF2I, GTF3C1, GUCD1, GUCY1B2, GVINP1, GYG2P1, GZF1, H1-4, H2AC6, H2AP,
H2BC4, H2BC5, H3-3B, H4C3, HABP4, HACL2, HADHA, HADHB, HAGH, HAO2, HAPLN3, HBA1, HBM, HBQ1, HDAC3, HDHD5-AS1, HEATR3, HECTD1, HECTD3, HERPUD1, HES6, HES7, HEXD, HEXIM1, HLA-E,
HMGB2, HMGN4, HMX3, HNF1B, HNRNPA3, HNRNPUL1, HOMER2, HOMER3, HOXA9, HOXB9, HPD, HPF1, HRAS, HRK, HS2ST1, HS3ST6, HSF1, HSPA12B, HSPA5, HSPA8, HSPB1, HSPE1, HSPE1-MOB4, HTR5A, HTR6,
HTT, HTT-AS, HYCC1, ICOSLG, ID1, ID2, ID3, IDH3A, IDI1, IDUA, IER3, IFNGR1, IGDCC3, IGDCC4, IGF2, IGFBP5, IGFBP6, IGSF5, IL10RB, IL11RA, IL17REL, IL18BP, IL1RAPL2, IL6R, IL7,
ILF2, IMMT, IMP3, INA, INAFM1, INCA1, INMT, INMT-MINDY4, INPP5E, INPP5J, INSM2, INSRR, INSYN2A, INTS11, INTS7, INVS, IP6K2, IPO9, IQCN, IRF1, IRF2BP1, IRF2BP2, ISLR2, ISOC2, IST1,
ITPKC, IZUMO4, JMJD1C, JPT1, JUNB, KANK4, KANSL3, KARS1, KAT6B, KAT7, KBTBD4, KCNA2, KCNE5, KCNF1, KCNH6, KCNJ13, KCNJ14, KCNJ4, KCNJ5, KCNJ6, KCNQ1OT1, KCNS1, KCTD20, KDM2A, KDM4A,
KDM5A, KDM5C, KHNYN, KIAA0232, KIAA0319L, KIAA0513, KIAA1549L, KIAA2013, KIF13A, KIF1C, KIF26A, KIFC2, KIN, KLC1, KLHDC3, KLHL2, KLHL22, KLHL23, KLHL28, KLHL4, KLRD1, KMT2A, KMT2C, KRT85, KRTAP12-1,
KRTAP5-5, KRTCAP3, KTI12, KTN1, KTN1-AS1, L1CAM, LARP6, LAS1L, LCMT2, LCN10, LCNL1, LDHA, LIMK1, LIN28A, LIN54, LINC00114, LINC00229, LINC00304, LINC00311, LINC00324, LINC00520, LINC01551, LINC02210, LINC02693, LINC02716,
LINC02817, LINC02908, LIPG, LKAAEAR1, LMF1, LMO1, LMTK1, LOC100128531, LOC100129931, LOC100130093, LOC100130872, LOC100289511, LOC100505918, LOC100506178, LOC100506314, LOC100506548, LOC100507577, LOC100652768, LOC145837, LOC148413, LOC155060, LOC283731, LOC284648, LOC285692, LOC286059,
LOC440461, LOC493754, LOC574538, LOC63930, LOC644961, LOC647323, LOC729911, LOC93622, LONP1, LOXHD1, LOXL1, LPCAT2, LRFN3, LRIG2, LRP11, LRP5L, LRP6, LRRC10B, LRRC14B, LRRC15, LRRC25, LRRC58, LRRC59, LRRN4, LRRTM2,
LSG1, LSS, LTBP3, LTC4S, LTO1, LUC7L, LYAR, LYN, LYSET, LYSMD2, MAEA, MAF1, MAN1A2, MAN1C1, MAP2K7, MAP3K19, MAP3K6, MAP4K4, MAPDA, MAPK7, MAPK9, MAPKAPK3, MAPKBP1, MARK2, MARS2,
MAST1, MB21D2, MBD3, MCCD1, MCF2L, MCF2L-AS1, MCM3AP-AS1, MCMBP, MCRIP1, MCU, MDFI, MECP2, MED10, MED14, MED15, MED17, MEF2A, MEF2B, MEGF11, MEGF6, MEIS3, METRN, MEX3B, MFN2, MFNG,
MGAT5B, MGP, MICALL1, MIDN, MIF, MIR101-2, MIR1205, MIR1225, MIR1229, MIR124-1, MIR1247, MIR1248, MIR1249, MIR1260A, MIR1266, MIR1282, MIR129-1, MIR1291, MIR1292, MIR1306, MIR1307, MIR130A, MIR132, MIR1324, MIR148B,
MIR149, MIR150, MIR1537, MIR1538, MIR1539, MIR155HG, MIR206, MIR21, MIR211, MIR2116, MIR212, MIR22, MIR223, MIR23A, MIR23AHG, MIR24-2, MIR26A2, MIR27A, MIR30E, MIR3155A, MIR3155B, MIR3162, MIR3193, MIR324, MIR335,
MIR3609, MIR3618, MIR3646, MIR3648-1, MIR3654, MIR3664, MIR3677, MIR3687-1, MIR3911, MIR3939, MIR3940, MIR3975, MIR4254, MIR4265, MIR4284, MIR4285, MIR4312, MIR4426, MIR4466, MIR4486, MIR4488, MIR4492, MIR449A, MIR449B, MIR449C,
MIR4521, MIR4646, MIR4657, MIR4658, MIR4667, MIR4669, MIR4676, MIR4690, MIR4692, MIR4709, MIR4731, MIR4745, MIR4749, MIR4754, MIR4764, MIR4779, MIR4787, MIR4799, MIR483, MIR503, MIR504, MIR548K, MIR567, MIR577, MIR589,
MIR624, MIR626, MIR627, MIR629, MIR632, MIR637, MIR638, MIR663A, MIR663B, MIR671, MIR7-3, MIR7-3HG, MIR759, MIR9-2HG, MIR937, MIR940, MIR941-1, MIR941-2, MIR941-3, MIR941-4, MIRLET7A1, MIRLET7F1, MIS12, MLANA, MLF2,
MLLT1, MLLT10P1, MOAP1, MOB1A, MOB3A, MPG, MPRIP, MPST, MRFAP1, MRGPRG, MRGPRG-AS1, MROH6, MROH8, MRPL14, MRPL18, MRPL36, MRPL46, MRPL51, MRPS11, MSANTD2, MSANTD3-TMEFF1, MSH3, MSH4, MSL1, MSX2,
MT2A, MTCL2, MTFMT, MTHFD2, MTHFD2L, MXD3, MYCNOS, MYF5, MYH6, MYH7, MYL12B, MYMK, MYO15A, MYO18A, MYO1G, MYO9A, N4BP1, NAA20, NAA30, NAB2, NADSYN1, NAE1, NASP, NBPF1, NBPF10,
NCAPD2, NCAPD3, NCBP3, NCDN, NCF4, NCKIPSD, NCLN, NCOA3, NCOA7, NCOR1, NDEL1, NDFIP1, NDOR1, NDUFA7, NDUFB10, NDUFB6, NDUFB8, NDUFS3, NDUFS7, NENF, NEURL1, NEUROD4, NEUROG2, NEUROG3, NFASC,
NFAT5, NFIX, NFKBIA, NFRKB, NGB, NIFK, NIM1K, NKAIN2, NKAIN3, NKAIN4, NKIRAS1, NKRF, NKX1-2, NKX3-1, NLN, NMB, NME2, NME4, NOA1, NOM1, NOP14, NOP14-AS1, NOP56, NOP58, NOTUM,
NOXA1, NOXO1, NPAS4, NPLOC4, NPM3, NPNT, NPPC, NPR1, NR4A3, NRBP1, NRIP3, NSG1, NSG2, NSMAF, NT5C, NT5C2, NUCLEOLIN, NUDC, NUDCD1, NUDT16L1, NUDT21, NUDT22, NXF1, OAZ1, ODC1,
OGFOD1, OGFOD3, OLIG1, OR2T1, OR5AU1, ORC6, ORMDL3, OSER1, P2RX6, PACS1, PACSIN2, PAFAH1B2, PAFAH1B3, PAG1, PAICS, PAK6-AS1, PALM2AKAP2, PAM16, PANK4, PAPOLA, PAQR4, PAQR8, PAX5, PAXBP1, PCDH1,
PCDH7, PCDH9, PCDHGC4, PCGF5, PCNA-AS1, PCNX3, PCSK1, PDAP1, PDE12, PDE4A, PDE8B, PDIA3, PDK2, PDP1, PDPK1, PDRG1, PDXP, PER1, PEX26, PFKFB3, PFKP, PFN1, PGCKA1, PGLYRP1, PGP,
PHAF1, PHB2, PHF10, PHF3, PHLDA1, PHLDA2, PHLDB1, PHOX2B, PHYHIP, PI4K2A, PI4KA, PIBF1, PIGN, PIKFYVE, PIM3, PIN1, PISD, PITHD1, PITPNM1, PIWIL2, PIWIL3, PJVK, PKD2L1, PLA2G2A, PLA2G4E,
PLAAT5, PLCD1, PLCD4, PLCL1, PLD1, PLEKHG2, PLEKHG4, PLEKHH3, PLEKHM2, PLEKHO2, PLIN3, PLK3, PLK5, PLRG1, PLXNA3, PLXNA4, PLXNB2, PMPCA, PMPCB, PNKD, PNMA3, PNN, PODNL1, POLD4, POLR2E,
POLR3E, POLR3H, POMT2, PPARA, PPAT, PPFIA1, PPIA, PPIL4, PPM1D, PPM1J, PPM1K, PPP1CA, PPP1R12C, PPP1R15A, PPP1R1A, PPP1R1B, PPP1R7, PPP1R8, PPTC7, PRAG1, PRCC, PRDM12, PREB, PRELID1, PRKAR2A,
PRKRA, PRO0611, PRPF19, PRPF39, PRR15, PRR19, PRR35, PRRT2, PRSS56, PRTG, PSMA7, PSMC5, PSMC6, PSMD11, PSMD2, PSMD3, PSMD9, PSTPIP2, PTBP2, PTCD1, PTCHD1, PTGDS, PTGER4, PTGES, PTOV1,
PTP4A2, PTPA, PTPN11, PTPRK, PTTG1, PUM1, PVALB, PVALEF, PXDNL, PXT1, PYCARD, PYDC1, PYGM, RAB11A, RAB11B, RAB11FIP3, RAB11FIP4, RAB12, RAB18, RAB1A, RAB20, RAB21, RAB24, RAB2B, RAB35,
RAB4B, RAB4B-EGLN2, RABEP1, RABGGTB, RAC1, RAC3, RAD23A, RAD54L2, RAET1K, RALB, RALGDS, RAN, RANBP1, RAPGEFL1, RASGRP2, RASL10A, RASSF5, RAVER1, RB1, RBBP6, RBFA, RBL2, RBM17, RBM22, RBMX,
RBP5, RBSN, RCAN2, RDH10, RDH5, REEP4, RELCH, RELL2, RELN, REPIN1, REPS1, RERG, RET, RFLNA, RGL2, RGS12, RGS2, RHBDF1, RHBG, RHOB, RHOBTB2, RHOF, RIBC1, RIC8A, RILP,
RIN1, RIOX1, RMRP, RNASE7, RNASEH2C, RNF10, RNF114, RNF168, RNF19B, RNF223, RNF25, RNPS1, ROCK1P1, RORC, RP1L1, RPL10, RPL13A, RPL13AP5, RPL14, RPL15, RPL17, RPL17-C18orf32, RPL18A, RPL22, RPL23,
RPL24, RPL26, RPL27, RPL32P3, RPL34, RPL39, RPL41, RPL5, RPL7, RPL8, RPLP2, RPN2, RPS11, RPS15, RPS16, RPS2, RPS25, RPS26, RPS28, RPS29, RPS3A, RPS4Y1, RPS5, RPUSD1, RSAD1,
RSBN1L, RSF1, RSKR, RSL24D1, RSPO1, RSRP1, RTF1, RTL8C, RTN2, RUBCN, RUBCNL, RUFY2, RUSC1, RUSC1-AS1, RXFP3, S100A10, S100P, SAMD1, SAMD4A, SAPCD2, SARM1, SART1, SAT1, SAXO2, SCARNA1,
SCARNA11, SCARNA12, SCARNA27, SCNN1G, SCO2, SCRIB, SCRT1, SDAD1, SDCBP2, SDF2, SDHA, SEC11A, SEC13, SEC14L5, SEC22B, SEC23IP, SELENOF, SEMA6B, SEMA6D, SENP8, SEPTIN3, SERPINE1, SESN1, SETD1B, SETD6,
SEZ6, SEZ6L, SF1, SGMS1, SGPP1, SGTB, SH2B1, SH2D5, SH2D7, SH3BGRL3, SH3GL1, SH3GL2, SH3PXD2A, SHANK3, SHARPIN, SHISA2, SHISA7, SHQ1, SIPA1, SIRT7, SLC12A2, SLC13A3, SLC16A8, SLC17A7, SLC25A34,
SLC25A42, SLC25A5, SLC25A5-AS1, SLC26A2, SLC2A8, SLC32A1, SLC38A3, SLC38A8, SLC39A2, SLC45A4, SLC4A1, SLC4A7, SLC4A9, SLC52A2, SLC6A5, SLC75A1, SLC7A5, SLC8A2, SLC9D1, SLCO4A1, SLF2, SLIRP, SLIRP-OT1, SLU7, SMAD5-AS1,
SMARCB1, SMC1A, SMNDC1, SMTN, SMTNL2, SMURF2, SNAI2, SNAP29, SNHG12, SNHG7, SNHG9, SNORA10, SNORA11, SNORA13, SNORA14B, SNORA16A, SNORA17A, SNORA17B, SNORA19, SNORA21, SNORA28, SNORA29, SNORA2C, SNORA31, SNORA33,
SNORA37, SNORA38, SNORA4, SNORA44, SNORA48, SNORA50C, SNORA51, SNORA52, SNORA53, SNORA55, SNORA57, SNORA6, SNORA61, SNORA62, SNORA63, SNORA64, SNORA65, SNORA66, SNORA67, SNORA68, SNORA69, SNORA70, SNORA71A, SNORA71B, SNORA78,
SNORA79, SNORA7B, SNORA80A, SNORA80B, SNORA80E, SNORA81, SNORD10, SNORD100, SNORD104, SNORD108, SNORD110, SNORD111, SNORD111B, SNORD117, SNORD119, SNORD127, SNORD15B, SNORD1A, SNORD1B, SNORD1C, SNORD21, SNORD22, SNORD26, SNORD27, SNORD28,
SNORD29, SNORD30, SNORD31, SNORD32A, SNORD33, SNORD34, SNORD35A, SNORD35B, SNORD37, SNORD38A, SNORD38B, SNORD42A, SNORD44, SNORD45A, SNORD45B, SNORD45C, SNORD46, SNORD47, SNORD4A, SNORD4B, SNORD50A, SNORD50B, SNORD52, SNORD54, SNORD55,
SNORD56, SNORD56B, SNORD57, SNORD58A, SNORD58B, SNORD58C, SNORD59A, SNORD59B, SNORD61, SNORD62A, SNORD62B, SNORD65, SNORD66, SNORD69, SNORD70, SNORD73A, SNORD78, SNORD79, SNORD80, SNORD81, SNORD82, SNORD83A, SNORD83B, SNORD86, SNORD87,
SNORD88A, SNORD88B, SNORD97, SNORD99, SNRNP40, SNRNP48, SNRNP70, SNRPA1, SNRPD3, SNTB2, SNU13, SNX16, SNX2, SNX30, SNX33, SOCS3, SOD1, SOD2, SOX11, SOX4, SOX7, SOX8, SPAG7, SPAG9, SPATA2,
SPATA2L, SPEN, SPEN-AS1, SPINDOC, SPOCK2, SPON2, SPRTN, SPSB2, SPTAN1, SPTSSA, SQLE, SRCAP, SRP68, SRPK1, SRSF5, SRSF6, SRSF9, SS18, SS18L1, SSTR3, ST14, STAT2, STAU1, STK36, STK38,
STK40, STRA13, STX2, STX5, SUB1, SUGP2, SULF2, SUMO1, SUMO2, SUOX, SUPT6H, SVOP, SYDE1, SYN1, SYNM, SYT12, SYT15, SYT7, SYVN1, TAAR9, TAF4, TAF7, TANC1, TARDBP, TAS1R3,
TAS2R46, TASOR2, TAX1BP3, TBC1D10B, TBC1D20, TBC1D3, TBC1D3F, TBC1D9, TBCC, TBPL2, TCF25, TCFL5, TCP1, TEAD3, TECTA, TEF, TELO2, TENT4A, TENT5A, TERF2IP, TES, TEX29, TFRC, TGFB1, TGFB1I1,
TGFBI, TGIF2, TGIF2-RAB5IF, TGM1, TGM5, THAP8, THRAP3, TICAM1, TIFAB, TIGD2, TIGD3, TIGD5, TIGIT, TIMM44, TIMM8A, TLCD1, TLCD3B, TLX1, TLX1NB, TM6SF1, TM7SF2, TMA7, TMC3, TMEFF2, TMEM127,
TMEM132A, TMEM141, TMEM151B, TMEM163, TMEM175, TMEM196, TMEM198, TMEM201, TMEM203, TMEM205, TMEM223, TMEM239, TMEM248, TMEM255B, TMEM259, TMEM266, TMEM43, TMEM63B, TMEM80, TMEM87A, TMEM95, TMF1, TMOD2, TMSB10, TMSB4X,
TNFAIP2, TNFRSF10B, TNFRSF1B, TNFSF8, TNK2, TNKS2, TOGARAM1, TOM1L2, TOMM20, TOR2A, TOX4, TP53INP2, TPM1, TPRA1, TRAPPC1, TRAPPC10, TRAPPC14, TRAPPC2L, TRAPPC4, TRAPPC8, TREM2, TREX1, TRIAP1, TRIB3, TRIM11,
TRIM17, TRIM33, TRIM47, TRIM67, TRIM7, TRIM8, TRIR, TRMO, TRMT2A, TRMU, TRPC3, TRPC4, TRPT1, TRRAP, TRUB2, TSACC, TSC22D4, TSKU, TSPAN3, TSPAN33, TSPAN5, TSPEAR, TSPYL1, TSPYL2, TSR2,
TST, TTC9B, TTI2, TTTY10, TTTY12, TTTY13, TTTY16, TUBA1A, TUBA4B, TUBB2A, TUBB4B, TUBB6, TUBGCP2, TUBGCP4, TXN, TXNDC5, TXNIP, TYRP1, TYSND1, UBA1, UBA2, UBA52, UBAC1, UBALD1, UBB,
UBC, UBE2B, UBE2G2, UBE2L3, UBE2O, UBE2QL1, UBE2S, UBE2Z, UBE4B, UBN1, UBN2, UBQLN2, UBR3, UBR7, UCKL1, UCKL1-AS1, UCP1, UFD1, UIMC1, UNC119, UNC50, UQCR11, UQCRB, UQCRBP1, UQCRFS1,
UROD, USB1, USP20, USP37, USP38, USP42, USP47, USP49, USP5, USP6NL, UTP14C, UTP3, VAMP1, VASH1, VASN, VCL, VGF, VIPAS39, VPREB1, VPS26B, VPS35, VRTN, VSTM2L, VTI1B, WBP11,
WBP4, WDR45B, WDR6, WDR62, WDR74, WDR82, WDR89, WDR97, WHAMM, WIPF3, WIPI1, WNK4, WNT7B, WSCD1, WTIP, XKR7, XRCC6, XYLT1, YOD1, YPEL1, YPEL4, YTHDF1, YWHAE, YWHAH-AS1, YY1AP1,
ZACN, ZBED4, ZBTB2, ZBTB26, ZBTB49, ZBTB7C, ZC3H10, ZCCHC12, ZCCHC14, ZCCHC17, ZDHHC8BP, ZFAND2B, ZFAS1, ZFP36L2, ZFP41, ZFTA, ZFX, ZFY, ZFYVE27, ZG16B, ZHX3, ZMAT2, ZMIZ2, ZMYM5, ZMYND11,
ZNF106, ZNF207, ZNF24, ZNF267, ZNF319, ZNF34, ZNF394, ZNF407, ZNF408, ZNF446, ZNF511, ZNF574, ZNF595, ZNF598, ZNF644, ZNF664, ZNF664-FAM101A, ZNF718, ZNF746, ZNF784, ZNF865, ZNFX1, ZNRF3, ZSWIM8

Gene set: H4K20me1_skeletal muscle myoblast_hg19_1
